Organism: Candida dubliniensis CD36
Source: Gene Ontology annotations
Aspect: cellular component
Evidence codes: IEA electronic annotation

Genes annotated directly (2):
- CD36_32280 (uncharacterized protein): located in, IEA
- TUB4 (gamma-tubulin): located in, IEA

GO term: interphase microtubule organizing center
A microtubule organizing center found in interphase cells, which organize a longitudinal array of three to five MT bundles from the nuclear envelope during interphase. Each MT bundle is composed of two to seven MTs arranged in an antiparallel configuration, with the dynamic MT plus ends extending toward the cell tips and stable minus ends near the nucleus.
Identifier: GO:0031021
Synonyms: iMTOC; interphase microtubule organising center; interphase MTOC
Parent terms: is a microtubule organizing center
